Disease: congenital muscular dystrophy-dystroglycanopathy type A1
Species: Rattus norvegicus
Database: Rat Genome Database disease ontology annotations
Description: A congenital muscular dystrophy-dystroglycanopathy type A that has material basis in homozygous or compound heterozygous mutation in POMT1 on 9q34.13.
Identifier: DOID:0111237
Synonyms: cerebroocular dysplasia-muscular dystrophy syndrome; COD-MD syndrome; congenital muscular dystrophy dystroglycanopathy with brain and eye anomalies, type A1; HARD syndrome; hydrocephalus, agyria, and retinal dysplasia; MDDGA1
Parent terms: is a congenital muscular dystrophy-dystroglycanopathy type A
Evidence codes: ISO sequence orthology

Genes annotated directly (5):
- Dag1 (dystroglycan 1): ISO from ClinVar PMID:25741868
- Pomt1 (protein-O-mannosyltransferase 1): ISO from OMIM; ISO from ClinVar PMID:12369018
- Fktn (fukutin): ISO from ClinVar PMID:10545611
- Fkrp (fukutin related protein): ISO from ClinVar PMID:14652796
- Pomt2 (protein-O-mannosyltransferase 2): ISO from ClinVar PMID:17559086; ISO from ClinVar PMID:25741868
